Organism: Mus musculus
Source: Mouse Genome Informatics, Mammalian Phenotype annotations of single-gene genotypes

Genes whose perturbation gives this phenotype (5):
- Aldh1a2 (aldehyde dehydrogenase family 1, subfamily A2): Aldh1a2<tm1Ipc>/Aldh1a2<tm1Ipc> PMID:10192400
- nt (no turning deletion region): nt/nt PMID:9466889
- Nubp2 (nucleotide binding protein 2): Nubp2<dor>/Nubp2<dor> PMID:31733190
- Med23 (mediator complex subunit 23): Med23<snouty>/Med23<snouty> PMID:21305688
- Hhat (hedgehog acyltransferase): Hhat<Tg(TFAP2A-cre)1Will>/Hhat<Tg(TFAP2A-cre)1Will> PMID:23055936

Further genes annotated to more specific terms (4):
- Dlx5 (distal-less homeobox 5)
- Rdh10 (retinol dehydrogenase 10 (all-trans))
- Sc5d (sterol-C5-desaturase)
- Tcof1 (treacle ribosome biogenesis factor 1)

Phenotype: small frontonasal prominence
reduced size of the unpaired embryonic process that is formed from the tissues surrounding the forebrain vesicle and develops into the forehead and bridge of the nose/snout
Identifier: MP:0030249
Synonyms: decreased frontonasal prominence size; reduced frontonasal prominence size; small forebrain process; small forebrain prominence; small frontonasal mass; small frontonasal process
Parent terms: is a abnormal frontonasal prominence morphology
Child terms with annotated genes: frontonasal prominence hypoplasia (3); narrow frontonasal prominence (1)
